Organism: Xenopus laevis
Source: Alliance of Genome Resources disease annotations
Evidence codes: IEA electronic annotation

Associated genes (6):
- sdha.L (succinate dehydrogenase complex subunit A, flavoprotein (Fp) L homeolog): implicated via orthology, IEA based on SDHA (Hsa)
- sdha.S (succinate dehydrogenase complex subunit A, flavoprotein (Fp) S homeolog): implicated via orthology, IEA based on SDHA (Hsa)
- sdhb.L (succinate dehydrogenase complex subunit B, iron sulfur (Ip) L homeolog): implicated via orthology, IEA based on SDHB (Hsa)
- sdhb.S (succinate dehydrogenase complex subunit B, iron sulfur (Ip) S homeolog): implicated via orthology, IEA based on SDHB (Hsa)
- sdhd.L (succinate dehydrogenase complex subunit D, integral membrane protein L homeolog): implicated via orthology, IEA based on SDHD (Hsa)
- sdhd.S (succinate dehydrogenase complex subunit D, integral membrane protein S homeolog): implicated via orthology, IEA based on SDHD (Hsa)

Disease: mitochondrial complex II deficiency
A mitochondrial metabolism disease characterized by a highly variable phenotype. Some patients have multisystem involvement of the brain, heart, muscle, liver, and kidneys resulting in death in infancy, whereas others have only isolated cardiac or muscle involvement with onset in adulthood and normal cognition. It has material basis in homozygous or compound heterozygous mutation in the nuclear-encoded SDHA gene on chromosome 5p, the nuclear-encoded SDHAF1 gene on chromosome 19q, or the nuclear-encoded SDHD gene on chromosome 11q23.
Identifier: DOID:0060537
Synonyms: isolated mitochondrial respiratory chain complex II deficiency; isolated succinate-coenzyme Q reductase deficiency; isolated succinate-CoQ reductase deficiency; isolated succinate-ubiquinone reductase deficiency; succinate CoQ reductase deficiency
Parent terms: is a mitochondrial metabolism disease
